choloyl-CoA hydrolase activity
Xenopus tropicalis, Gene Ontology annotations

Catalysis of the reaction: choloyl-CoA + H2O = cholate + CoA.

Identifier: GO:0033882
Parent terms: is a acyl-CoA hydrolase activity
Aspect: molecular function
Evidence codes: IEA electronic annotation

Genes annotated directly (1):
- acot8 (acyl-CoA thioesterase 8): enables, IEA
